Transcription factor: NR1H2 (nuclear receptor subfamily 1 group H member 2)
Species: Homo sapiens
Database: ChEA3 tissue library, other lower GI
Content: genes co-expressed with the factor in samples of this tissue

Co-expressed genes (300):
EDF1, TMEM219, EIF1, CHMP2A, NAPA, GUK1, PRDX5, GPR108, WDR13, FKBP2, COX4I1, LYPLA2, CIB1, COX6A1, FASTK, DYNLRB1, CSTB, AUP1, COPE, GNB2, CDC37, LMAN2, TCF25, SSR4, GSTP1,
PSMA7, VPS28, CORO1B, FAU, HSF1, BLOC1S1, TALDO1, BCAP31, SSU72, S100A11, SELENOW, ERP29, COX7A2, MAF1, CCDC12, UBE2J2, ZNHIT1, NUDC, COX6B1, UQCR10, SHARPIN, OST4, COX7C, PPP2R1A, MIF,
CISD3, PSMC3, COX5B, GPX4, NDUFA13, YIPF2, ELOB, PDAP1, ATP6V0B, NDUFB4, UBXN6, SH3BGRL3, AURKAIP1, FAM50A, SERF2, RPS28, BSG, CENPB, ARPC1B, RPL27A, ZFPL1, NDUFA3, GPS1, FAM234A, UQCRQ,
UQCR11, OTUB1, SAP30BP, TECR, CDK11B, ADRM1, DDT, GFUS, TMEM208, TMA7, ATP5IF1, SRP14, ATP5MF, PSMC5, RUVBL2, ATP5ME, PQBP1, CIAO2B, NDUFS5, MVB12A, ARF5, PET100, DDA1, PRPF6, ABCF1,
COX8A, DDRGK1, FKBP8, PSMD4, NDUFC1, SGTA, RALY, TUBB4B, CIAO3, SCAMP4, GMPPB, UBA52, MCRS1, HINT1, RBM10, NDUFB9, PSME1, GTF2F1, NMT1, TEX264, SART1, MICOS13, OAZ1, RPL36AL, CRIP2,
ATP5MG, CLTA, KRTCAP2, H2AJ, DDX27, NDUFS8, SNU13, CD63, ROMO1, UBL5, ABCB8, IDH3G, HMG20B, DDX56, SF3B4, DDX41, TMEM258, SPSB3, CHLSN, HMOX2, ATP6V1F, COA3, EIF4E2, ATP5MC2, POLR2J,
MBD3, RPL36, ALG12, HM13, RPS21, RPS15, POLR2I, BUD23, UFC1, RPL38, ID3, MED16, SLC75A1, MRPS12, CDK2AP2, TRMT112, NDUFA2, MYDGF, MRPL57, FIS1, RELA, POLR2L, SDF2L1, LRWD1, FAM32A,
ARHGDIA, ZNF524, CHID1, RHOC, TIMM44, WDR45, NDUFB8, MIEN1, IFI27, RNF181, CSNK2B, ATP5F1D, MRPL20, NDUFB7, RNASEK, PSENEN, LSM4, YIPF3, CLPP, COASY, NDUFB10, MRPL41, SIGIRR, CFL1, PFDN1,
NDUFA1, DYNC2I2, SSNA1, TBL3, TRAPPC5, PTPA, TPI1, PHYHD1, PIAS4, POLRMT, AKR1A1, SAP18, RAB13, GIPC1, TMED9, SLC35H1, MRPL28, SIL1, PHPT1, NDUFA7, TBCA, PSMB3, DPM3, C19orf53, RRP1,
NDUFV3, APRT, MAN1B1, PIH1D1, GNG5, EIF2S2, NELFE, NDUFA11, PPP1CA, SLC25A39, SYF2, NOP10, PARK7, ATP5PF, KDELR1, CNPY3, NDUFB11, RRP7A, LAMTOR2, ARFIP2, SCAND1, BOLA2B, GADD45GIP1, SELENOS, C11orf98,
MED25, B9D2, PCBD1, TOM1, ANAPC11, COX14, RPS19BP1, CD151, MAP2K7, TSPO, XAB2, SPRYD3, PSMB1, DYNLL1, NSUN5, C19orf25, NAA38, MRPL52, IRF3, CCDC107, SURF6, SNRNP35, DDX54, GPAA1, YJU2B,
SNRPD3, POLR2E, EIF3G, MRPS21, BTF3, COQ4, BCAT2, PRKD2, CLPTM1L, SMARCA4, TMEM134, BRD4, NDUFB2, TOMM7, SMIM7, NEDD8, COXFA4, MRPL55, EEF1D, COMMD4, TMEM223, GPANK1, COX17, PSMB8, MAP1S
